MAGEB3 (Homo sapiens): relations recorded in curated interaction databases

MAGEB3 interacts with CD200R1 (BioGRID) [PMID 33961781]; JPH3 (IntAct) [PMID 32814053]; MAGEA1 (IntAct/BioGRID) [PMID 26186194, 28514442, 33961781]; PPP1R7 (IntAct/BioGRID) [PMID 26186194, 28514442, 33961781].